# TG(22:1(13Z)/18:3(6Z,9Z,12Z)/22:4(7Z,10Z,13Z,16Z))

Organism: Homo sapiens
Source: Harmonizome dataset HMDB Metabolites of Enzymes
Set type: metabolite
Association: protein-metabolite associations by manual literature curation
Measurement: association by literature curation

Genes (34):
- APOA5 (apolipoprotein A5)
- CD36 (CD36 molecule (CD36 blood group))
- LPL (lipoprotein lipase)
- LIPC (lipase C, hepatic type)
- MOGAT2 (monoacylglycerol O-acyltransferase 2)
- APOE (apolipoprotein E)
- CEL (carboxyl ester lipase)
- DGAT1 (diacylglycerol O-acyltransferase 1)
- PNPLA4 (patatin like domain 4, phospholipase and triacylglycerol lipase)
- CES1 (carboxylesterase 1)
- MOGAT3 (monoacylglycerol O-acyltransferase 3)
- APOC3 (apolipoprotein C3)
- LIPE (lipase E, hormone sensitive type)
- CPT1A (carnitine palmitoyltransferase 1A)
- LIPF (lipase F, gastric type)
- PNLIP (pancreatic lipase)
- APOA1 (apolipoprotein A1)
- SLC27A1 (solute carrier family 27 member 1)
- P4HB (prolyl 4-hydroxylase subunit beta)
- APOB (apolipoprotein B)
- PLB1 (phospholipase B1)
- PNLIPRP2 (pancreatic lipase related protein 2 (gene/pseudogene))
- MOGAT1 (monoacylglycerol O-acyltransferase 1)
- MTTP (microsomal triglyceride transfer protein)
- PNLIPRP1 (pancreatic lipase related protein 1)
- CPT1B (carnitine palmitoyltransferase 1B)
- APOA4 (apolipoprotein A4)
- CPT2 (carnitine palmitoyltransferase 2)
- DGAT2 (diacylglycerol O-acyltransferase 2)
- LIPG (lipase G, endothelial type)
- CETP (cholesteryl ester transfer protein)
- PNPLA3 (patatin like domain 3, 1-acylglycerol-3-phosphate O-acyltransferase)
- MGLL (monoglyceride lipase)
- LIPA (lipase A, lysosomal acid type)

Link: http://www.hmdb.ca/metabolites/HMDB51688
